Organism: Homo sapiens
Source: DisGeNET, curated associations
Class: Disease or Syndrome

Associated genes (5):
- CUBN (cubilin): score 0.48; GENOMICS_ENGLAND; 2 papers
- DHFR (dihydrofolate reductase): score 0.41; CTD; 2 papers
- TCN2 (transcobalamin 2): score 0.33; CTD; 1 papers
- MAOB (monoamine oxidase B): score 0.30; CTD; 1 papers
- TCN1 (transcobalamin 1): score 0.30; CTD; 1 papers

Disease: Anemia, Megaloblastic
UMLS: C0002888
